Organism: Xenopus laevis
Source: Alliance of Genome Resources disease annotations
Evidence codes: IEA electronic annotation

Associated genes (1):
- plcg2.L (phospholipase C gamma 2 L homeolog): implicated via orthology, IEA based on PLCG2 (Hsa)

Disease: familial cold autoinflammatory syndrome 3
A familial cold autoinflammatory syndrome characterized by autosomal dominant inheritance of development of cutaneous urticaria, erythema and pruritus in response to cold exposure with. FCAS3 has material basis in heterozygous deletion within the PLCG2 gene on chromosome 16q.
Identifier: DOID:0090064
Synonyms: FACU; familial atypical cold urticaria; FCAS3; phospholipase C gamma 2-associated antibody deficiency and immune dysregulation; PLAID; PLCG2-associated antibody deficiency and immune dysregulation
Parent terms: is a autosomal dominant disease; is a familial cold autoinflammatory syndrome; is a urticaria
